Organism: Homo sapiens
Source: Harmonizome dataset Tabula Sapiens Gene-Cell Associations
Set type: cell type
Association: gene-cell type associations by differential expression of gene across cell types
Measurement: gene expression by RNA-seq

Genes (100):
SLC13A4 CRYBB2 OPTC CRYGS HTR2C MT3 CNGB3 NPFFR1 PTGDS MAG DCT WFIKKN2 TFPI2 ZIC2 GSX2 SIX3 COL9A1 PLP1 S100B AOC2 GABBR2 LHX2 MLANA GPM6B CPAMD8
CABP7 LCNL1 TRPM3 SLC24A5 DAPL1 SPOCK3 POU3F2 ATP2B3 TYRP1 LMO1 ATP6V1C2 AGA SIX6 SCG5 ZIC4 COL9A3 FRZB ACSBG1 SCN3B ATP1A2 VAT1L F5 KCNK12 ZIC1 STRIP2
GRIA4 COL9A2 TMPRSS5 PRPS2 SLC6A9 TMEM178A TSPAN10 POPDC2 TPM1 PEBP4 PCP4 HACD1 TCAP PAX6 ABCA3 KCNMB4 CACNA2D2 NREP CRYAB MGARP TMEM38A ATP1B2 RELN PIP5K1B NCAM1
KHK SLC35G1 NECAB1 MFAP3L MYH7B PHYHIPL PYGM SLC8A1 CSTB OXTR GATM SLC25A4 SLC13A3 MYL4 PCSK1N PDZK1 WNT2B CALCB PGAM2 MMP15 ROM1 PBLD BAMBI NEBL ADGRB2

Set: Eye-limbal stromal cell
limbal stromal cell from eye associated with CL_0000499 (Tabula Sapiens)
